positive regulation of immunoglobulin mediated immune response
Macaca mulatta, Gene Ontology annotations

Any process that activates or increases the frequency, rate, or extent of an immunoglobulin mediated immune response.

Identifier: GO:0002891
Synonyms: up regulation of immunoglobulin mediated immune response; up-regulation of immunoglobulin mediated immune response; upregulation of immunoglobulin mediated immune response
Parent terms: is a positive regulation of B cell mediated immunity; is a regulation of immunoglobulin mediated immune response
Regulates: positively regulates immunoglobulin mediated immune response
Child terms with annotated genes: positive regulation of type II hypersensitivity (1); positive regulation of humoral immune response mediated by circulating immunoglobulin (1); positive regulation of isotype switching (15); positive regulation of immunoglobulin production in mucosal tissue (1)
Aspect: biological process
Evidence codes: IBA biological aspect of ancestor; IEA electronic annotation

Genes annotated directly (2):
- CD226 (CD226 molecule): involved in, IBA; IEA
- NECTIN2 (nectin cell adhesion molecule 2): involved in, IBA; IEA

Further genes annotated to more specific terms (18):
- HMCES (5-hydroxymethylcytosine binding, ES cell specific)
- IL40 (interleukin 40)
- KMT5C (lysine methyltransferase 5C)
- LOC114678803
- MAD2L2 (mitotic arrest deficient 2 like 2)
- MAMU-E (major histocompatibility complex, class I, E)
- MLH1 (mutL homolog 1)
- MSH2 (mutS homolog 2)
- PAXIP1 (PAX interacting protein 1)
- PMS2 (PMS1 homolog 2, mismatch repair system component)
- RIF1 (replication timing regulatory factor 1)
- SHLD1 (shieldin complex subunit 1)
- TFRC (transferrin receptor)
- TGFB1 (transforming growth factor beta 1)
- TNFSF12 (TNF superfamily member 12)
- TNFSF13 (TNF superfamily member 13)
- TP53BP1 (tumor protein p53 binding protein 1)
- TREM2 (triggering receptor expressed on myeloid cells 2)
